Organism: Mus musculus
Source: Mouse Genome Informatics, Mammalian Phenotype annotations of single-gene genotypes

Genes whose perturbation gives this phenotype (10):
- Akap9 (A kinase anchor protein 9): Akap9<mei2-5>/Akap9<mei2-5> PMID:23608191
- Clcn2 (chloride channel, voltage-sensitive 2): Clcn2<tm1Tjj>/Clcn2<tm1Tjj> PMID:11250895
- Fbxo38 (F-box protein 38): Fbxo38<em1Crmk>/Fbxo38<em1Crmk> PMID:35769260
- Fgf9 (fibroblast growth factor 9): Fgf9<tm1Dor>/Fgf9<tm1Dor> PMID:11290325
- Kiss1 (KiSS-1 metastasis-suppressor): Kiss1<tm1Coll>/Kiss1<tm1Coll> PMID:17563351
- Lgals3 (lectin, galactose binding, soluble 3): Lgals3<tm1Ftl>/Lgals3<tm1Ftl> PMID:33507326
- Nedd4 (neural precursor cell expressed, developmentally down-regulated 4): Nedd4<Gt(XA209)Byg>/Nedd4<Gt(XA209)Byg> PMID:35075134
- Nr0b1 (nuclear receptor subfamily 0, group B, member 1): Nr0b1<tm1.1Lja>/Y PMID:12538527
- Sirt1 (sirtuin 1): Sirt1<tm1Mcby>/Sirt1<tm1Mcby> PMID:18987333
- Slc14a1 (solute carrier family 14 (urea transporter), member 1): Slc14a1<tm1Ask>/Slc14a1<tm1Ask> PMID:17475664

Phenotype: abnormal Sertoli cell development
anomalous differentiation of cells that support germ cell differentiation in males
Identifier: MP:0004109
Parent terms: is a abnormal testis development
